Organism: Homo sapiens
Source: Enrichr library DisGeNET
Set type: genes associated with a disease
Resource: https://www.disgenet.org

Genes (197):
ESRRA, FOLH1, MIR17HG, GSTP1, RBPJ, GAS5, JUND, SCARNA4, LY96, LONP1, UBA2, EOGT, ENG, RASSF1, GFAP, ARHGAP31, JUNB, TSC1, SNORA21, GJB6, SPHK1, MC2R, PIM1, TLR4, TCF21,
CDKN1B, ALCAM, PCNA, ACACA, ARMC5, MARCKS, MEN1, SPEN, LILRB1, AQP1, MIR210, STAT3, MRAP2, SMARCA2, FABP7, TBX1, MET, ATM, HTC2, MIR1275, HDC, PROM1, MMRN1, AGT, PAX5,
PIK3CG, MIR503, CCND1, MAPK8, PIK3CD, MIR335, COX7B, MIR139, LAMA3, VEGFC, ITGB4, IFNB1, PA2G4, MYB-AS1, ERCC1, SOAT1, MIR497, SLC12A7, DHCR24, BARD1, FOS, CCNB1, RUNX3, KCTD11, MIR150,
TOP2A, CGA, MIR184, TFAP2A, ZNRF3, AQP5, SOX2, PRINS, TARBP2, PIK3CB, SDHD, DICER1, MIRLET7D, MIR34A, CTNNB1, HMSD, TFAP2C, NFIB, ETV6, IL13, ACADVL, DCUN1D1, NR5A1, LIN28A, NR3C1,
CDK2, CXCR4, NOTCH1, SOX4, ESR1, PPARG, ACACB, TYMS, MIR1202, RRM1, CAD, ALOX15B, JAG1, PCLAF, IGF2, AKT1, KREMEN1, EGFR, MIR483, NUMA1, MGMT, KCTD1, FOSB, MYB, MYBL1,
VIM, RPS6KB1, CREBBP, TERT, BRCA1, IGF1R, EIF4EBP1, ERBB2, SKP2, MTOR, PGR, CDKN2A, SNORA51, PRKAR1A, BECN1, PTTG1, CTSH, SRR, COL7A1, MMP9, BMS1, MIR21, FGFR3, PIK3CA, TP53,
CORO7, LAMC2, PRKACA, B3GAT1, DAPK1, MIR675, ITGAV, PDE11A, LAMB3, SPP1, GLYAT, JUN, COL17A1, SFN, DLL4, PPM1D, HRH3, EIF1, AQP3, SOX10, SCARNA22, EN1, KDM6A, SF1, MIR511,
MRC1, DOCK6, BCL2A1, INHA, MALAT1, VEGFA, SBSN, MIR214, ITGA6, AMER1, DSP, KRT15, MIR195, CTTN, SMAD4, PLEC, VCAN, KIT, CD14, POMC, APC, NECTIN1

Set: Aplasia Cutis Congenita
